cellular response to calcium ion
Nakaseomyces glabratus CBS 138, Gene Ontology annotations

Any process that results in a change in state or activity of a cell (in terms of movement, secretion, enzyme production, gene expression, etc.) as a result of a calcium ion stimulus.

Identifier: GO:0071277
Synonyms: cellular response to Ca2+ ion
Parent terms: is a response to calcium ion; is a cellular response to metal ion
Aspect: biological process
Evidence codes: IEA electronic annotation

Genes annotated directly (2):
- CAGL0F04741g: acts upstream of or within, IEA
- CNA1: acts upstream of or within, IEA
